Cell type: mast cell, small intestine
Species: Homo sapiens
Database: Human Reference Atlas ASCT+B tables
Located in: Lamina propria/Gut associated lymphoid tissue (GALT)
Organ: small intestine

Gene markers (1):
HDC

Protein markers (2):
- MCT
- KIT (KIT proto-oncogene, receptor tyrosine kinase)
